# radial bowing

Organism: Homo sapiens
Source: Harmonizome dataset HPO Gene-Disease Associations
Set type: phenotype
Association: gene-phenotype associations by mapping disease genes to disease phenotypes
Measurement: association by data aggregation

A bending or abnormal curvature of the radius. (Human Phenotype Ontology, HP_0002986)

Genes (13):
B2M, B3GALT6, COL11A1, FLNA, FLNB, GDF5, HOXA11, MMP13, NPR2, P3H1, PCNT, SHOX, WNT7A

Link: http://compbio.charite.de/hpoweb/showterm?id=HP:0002986
